Compound: Nitrogen
Species: Homo sapiens
Database: DSigDB
Evidence: text mining of abstracts

Genes named with it (5):
- CYLD (CYLD lysine 63 deubiquitinase): PMID 23138674, 22524060, 22278996, 23646674, 20179853
- CXCR1 (C-X-C motif chemokine receptor 1): PMID 21520927, 22324370, 23594241, 20662528, 21598972, 23043331
- CFB (complement factor B): PMID 24037375, 24051244, 24911868, 23496290, 22519090, 23786147
- BBS9 (Bardet-Biedl syndrome 9): PMID 23357638, 21046795, 20812627, 20458923, 22667090, 20452602
- ATP8A2 (ATPase phospholipid transporting 8A2): PMID 21833868, 21796797, 19898977, 22179236, 23210799, 24517718
